# negative regulation of interleukin-17 production

Organism: Homo sapiens
Source: Gene Ontology annotations
Aspect: biological process
Evidence codes: IC inferred by curator; IDA direct assay; IEA electronic annotation; IMP mutant phenotype; ISS sequence or structural similarity

Any process that stops, prevents, or reduces the frequency, rate, or extent of production of any member of the interleukin-17 family of cytokines.

Genes annotated directly (22):
- ARG2 (arginase 2): involved in, IEA
- DDIT3 (DNA damage inducible transcript 3): acts upstream of, IMP (occurs in T cell) PMID:24038088
- FOXP3 (forkhead box P3): involved in, IMP PMID:18368049; IEA
- IFNG (interferon gamma): involved in, IDA PMID:18501882
- IL12A (interleukin 12A): involved in, IDA PMID:16482511
- IL12B (interleukin 12B): involved in, IDA PMID:16482511
- IL27RA (interleukin 27 receptor subunit alpha): involved in, IEA
- IL36RN (interleukin 36 receptor antagonist): involved in, IMP PMID:23147407
- MIR135A1 (microRNA 135a-1): involved in, IC (has input IL17A) PMID:29734196
- MIR136 (microRNA 136): involved in, IDA (has input IL17A) PMID:30233690
- MIR146B (microRNA 146b): involved in, IDA (has input IL17A) PMID:30362152
- MIR181C (microRNA 181c): acts upstream of, IDA (occurs in peripheral blood mononuclear cell) PMID:25962782
- MIR20A (microRNA 20a): acts upstream of, IDA (occurs in CD4-positive helper T cell) PMID:28972028
- MIR26A1 (microRNA 26a-1): involved in, ISS (occurs in brain; part of negative regulation of neuroinflammatory response) PMID:25362566
- MIR383 (microRNA 383): acts upstream of, IC (has input IL17A) PMID:31648164 | involved in, IDA (has input IL17A) PMID:31648164
- MIRLET7F1 (microRNA let-7f-1): involved in, IDA (occurs in memory T cell) PMID:21508257
- NCKAP1L (NCK associated protein 1 like): involved in, ISS; IEA
- PRNP (prion protein (Kanno blood group)): involved in, ISS; IEA
- TGFB1 (transforming growth factor beta 1): involved in, IEA
- TLR4 (toll like receptor 4): involved in, ISS; IEA
- TNFSF4 (TNF superfamily member 4): involved in, IDA PMID:18501882
- VSIR (V-set immunoregulatory receptor): involved in, IDA (occurs in T cell) PMID:24691993

Complexes and other annotated entities (1):
- hsa-miR-146b-5p: involved in, IDA (has input IL17A) PMID:30362152

Identifier: GO:0032700
Synonyms: down regulation of interleukin-17 production; downregulation of interleukin-17 production; negative regulation of Cytotoxic T-lymphocyte-associated antigen 8 secretion; negative regulation of IL-17 production
Parent terms: is a negative regulation of cytokine production; is a regulation of interleukin-17 production
Regulates: negatively regulates interleukin-17 production
Child terms with annotated genes: negative regulation of interleukin-17A production (1)
